Organism: Homo sapiens
Source: Enrichr library Rummagene signatures
Set type: gene sets mined from supplementary tables of open-access papers
Resource: https://rummagene.com/

Labelled down (18):
CD28, CD4, COL4A1, CTLA4, ESR1, ETV1, FABP4, GJA1, ICOS, LEF1, MAPK13, MYB, NDRG2, PAOX, PLCG1, RET, SPTBN2, TGFB2

Gene list: PMC5123407-12917 2016 881 MOESM6 ESM.xlsx-down-regulatedDEGs Pathway Comm-Unnamed 2
Study: PMC5123407
